Organism: Homo sapiens
Source: Harmonizome dataset Phosphosite Textmining Biological Term Annotations
Set type: biological term
Association: protein-biological term associations by occurrence of biological term in abstracts of publications describing phosphosite on protein
Measurement: association by text-mining

Genes (322):
KIF2C, ZC3HC1, MCM4, EPB41, GBF1, PITPNM1, MAPK8, NFKBIA, PCNA, TK1, NONO, CENPT, FANCA, DCTN6, CENPE, PRC1, RCC1, CRYAB, CSNK2A1, RALA, KIF20B, ATM, BUB1, RPS6, CDK2,
TOP1, MCL1, CDK7, H2AC13, PLEKHG6, MYL12B, WEE1, MCM2, MYL9, HAUS8, GFAP, GORASP1, PPP2R5D, KIF23, RAN, PLEC, DISC1, CDK1, UBXN2B, FLNA, SDC4, MAPRE3, IREB2, H3-3B, KMT5A,
ANAPC1, PRKD1, SF3B1, RASGRF1, DAB2, PRKDC, PRDX1, CDCA8, MAD2L1, DYNLL1, H2AX, CCNE1, MAPKAPK2, RAD9A, EIF4EBP1, GPSM2, ARHGEF2, OCLN, CCNB1, HDAC5, ITGB4, PLK1, APC, DCTN1, NUP98,
CASP8, LEMD3, PSRC1, TUBB, LMNB1, PINX1, SGO1, MAPT, OPTN, PRKD3, RPS3, MAPK3, PLK4, CDC20, SP1, CDC25C, MAPK1, NCOA3, NEK7, BARD1, PTK2, RAB4A, TSC1, EEF2K, FOXO1,
CASP2, ADD1, HDAC4, NEK3, AVEN, AKT1, JUN, NUSAP1, MCM7, PA2G4, RIOK2, ACACA, LATS2, YAP1, BCL2L1, NEDD1, GOLGA2, PTPRA, MYOD1, STK3, NSUN2, PTPN2, TLK1, NEK9, RASSF1,
TTK, CEBPA, RAB34, DCP1A, SPAG5, PPP2CA, CKAP2, CHUK, MYC, NDC80, EPN1, MAP2K1, HSPA9, TPT1, BIRC5, STAT3, BLM, STAG2, ILF3, KIF11, AURKA, IKZF1, CDKN1C, HMGN1, ESPL1,
ANXA2, MAP9, MTOR, NUCLEOLIN, H3C1, DNM2, VHL, PARN, PKMYT1, NR3C1, MAP4, TCP1, STAT5A, BCL2, TLX1, CKAP4, CHEK2, CDCA2, STMN1, SRC, TOPORS, HDAC9, NINL, FOXK2, PPP1R12A,
NIFK, NSFL1C, NEK6, ATF2, ELK1, NBN, MAP2K2, RAF1, PAK1, MYBBP1A, AXIN1, POLR2A, STK4, BCL2L11, CLASP2, KRT6C, CDCA5, CENPU, KIZ, JUNB, POU1F1, MAD1L1, PCNT, BAD, CUEDC2,
SMC1A, DNM1L, ABI1, CC2D1A, MAPK9, FBXO43, DLGAP5, CREM, BORA, EMD, NOS3, CEP250, USO1, KRT18, PPP1R12C, VCPIP1, H1-4, KHDRBS3, TRIOBP, NUDC, TERF1, PPP1CA, TNKS, MAVS, INCENP,
BRAF, HSPB1, TP63, CALD1, LMNA, CDK3, CDC25B, DVL2, TP53, REPS2, NCAPD3, TP53BP1, NUMA1, CHEK1, PRKAA1, RPTOR, NPM1, ABL1, AURKC, NCAPH, TINF2, ERBB2, PPP1R2, CSNK2B, GORASP2,
NDEL1, UHRF1, HSF1, EGFR, ERCC6L, ECT2, PIN1, AMPH, IKBKB, ZWINT, CEP55, RUNX2, SREBF1, RAD51, CPAP, CETN2, MOB1B, LCK, MAPK6, TP73, DYNC1LI1, H3-3A, RPA2, PCGF6, XPO1,
MAP2K6, STAT5B, HTT, BUB1B, MAPK14, STIM1, RACK1, PIK3C2A, BUB3, BRCA1, PHF8, PTPN1, MAPK7, TOP2A, FADD, NDE1, CFL1, KMT2E, LATS1, CEBPB, SMAD2, CDKN1A, VIM, RANGAP1, AURKB,
FOXM1, KRT8, ARPC1B, PBK, LDLRAP1, DLG1, TBCB, BTG2, MAK, CENPA, CDC25A, RACGAP1, DIAPH2, SIRT2, NUP210, WWC1, SKP2, FBXO5, TACC3, EEF2, RPS6KB1, SIRT1

Set: mitotic
